# MSC (musculin)

Organism: Homo sapiens
Source: ChEA3 tissue library, pancreas
Content: genes co-expressed with the factor in samples of this tissue

Co-expressed genes (299):
PRRX1 SPHK1 COL15A1 THBS2 C11orf96 UNC5B PDGFRB MAPKAPK2 SNX9 COL5A3 EPAS1 IL11 KLF13 ADAMTS2 SPSB1 FOXS1 COL6A3 INHBA SMPD1 TIMP3 SMAD7 SMIM3 ADAM12 PLVAP LIMS4
PALM2AKAP2 LAMC3 CD93 SH3GLB1 COL4A1 ENG RNF19B IGFBP7 COL6A2 TNFAIP6 PAMR1 PITPNC1 PLPPR2 CD248 CHMP1B IL1R1 CCL11 UBE2J1 SPON2 MRAS TACSTD2 ACVR1 DAP JAK1 SUSD6
COL5A1 ITM2B MRGPRE COL1A2 CDKN1A GPR4 PHC2 RPS28P7 RAB5A CTRB2 ALKAL2 VGF INS CHST2 RAB27A DACT1 UBAP1 CTRB1 BSPRY SPARC ZMIZ1 POSTN SNX18 LOX VSTM4
TSHZ3 UBXN6 STBD1 CREG1 MRFAP1 COL6A1 CCL2 CTHRC1 TUSC1 EEIG1 SIRPA BTG1 RCN3 HEYL ARL8B GFPT2 MYO1D LHFPL2 ZFAND3 COL3A1 RHOQ PGBD5 LRRC32 TIMP1 RAI2
ZFAND5 EIF1 SNRK RAB11FIP5 FBN1 LAMA2 TSHZ1 FGFR1 FMOD ITGA5 PTPRN EDNRB CPA3 P4HA3 SFRP2 JAZF1 DCLK3 LRIG1 ADORA2BP1 KLF11 IER3 CHMP4B RNF11 FAM180A KCNK3
KCNH2 EDNRA CTDSP2 MAP1A HTRA3 MAPRE3 COL1A1 IFNGR1 MAPK8IP1 NFIL3 CRTAC1 NEURL3 GRAP GEM FERMT2 ARFGAP3 SESN2 SH2B3 PECAM1 C1S STK40 CNRIP1 CTSO CSGALNACT2 RRAGC
ESM1 EVA1A PCDH12 TCF4 CYGB KDR AC012314.1 AC012314.2 AC012314.3 AC012314.4 AC012314.5 AC012314.6 XYLT1 VPS37C TNIP1 MEDAG TFPI2 RUNDC3A DIRC1 CRYAB KLF9 GNG12 HIC1 DOK5 PNMA1
PELI1 ITGA1 RRAGA SULF1 TERF2IP TXNDC11 TCAF2P1 ATF4 LMO2 CD81 ANXA5 ATXN1L IL6 BTG3 PLSCR4 BDKRB2 TBC1D15 TADA2B UBL3 SYNPO TSC22D1 SEZ6 ADGRG1 BCL2L11 PLPP3
ATOH8 PPP2CB LIF LDLRAP1 RASSF5 ZBTB4 TMEM158 SARAF PPP1R14C ANGPTL4 CTSL PTP4A3 AC005943.2 DNAJB2 PAPPA ZNF853 RAPGEF1 TBX2 C5orf46 OLFM1 ADAMTS12 CXCL1 KCNE4 ARHGEF37 NKX6-1
CLU SERPINE1 MEF2D KCTD10 RP11-872D17.8 NR3C1 OAF PAG1 C2CD4A HECA TNFSF10 MACO1 ADGRL4 CCL3 XBP1 BDKRB1 DPT TRAF3IP2 TRAM1 PTPRM MSN HSD11B1 MAP1LC3B OLFM2 BTBD6
YPEL2 PRL SERPINB1 GLIS3 RAB1A COLEC11 SPRYD3 TP53INP2 FOXO1 BMI1 ABHD2 NAMPT TICAM2 WNT5A UBE2QL1 GINM1 NID2 WIPI1 ENPEP TGFB3 TMEM127 SRXN1 CH507-9B2.1 ESAM CDC37L1
KLHDC8A MMP2 LACC1 ANGPTL2 GABARAPL1 ADGRF5 C7 CERK HOXD8 PRDM4 CHSY1 TCEAL3 EGLN1 ENTREP2 NUDT9 PLEKHM2 SNAI1 MFSD6 NFE2L2 NAT16 CCDC47 MYZAP G0S2 BCL2L2
